# DNA exonuclease activity

Organism: Pseudomonas aeruginosa PAO1
Source: Gene Ontology annotations
Aspect: molecular function
Evidence codes: IBA biological aspect of ancestor; IEA electronic annotation

Catalysis of the sequential cleavage of mononucleotides from a free 5' or 3' terminus of a DNA molecule.

Genes annotated directly (3):
- PA4282 (exonuclease): enables, IBA
- sbcB (exonuclease I): enables, IEA
- sbcD (exonuclease SbcD): enables, IBA

Further genes annotated to more specific terms (12):
crc, PA0404, PA3200, PA4172, polB, recB, recC, recD, recJ, xseA, xseB, xthA

Identifier: GO:0004529
Parent terms: is a exonuclease activity; is a DNA nuclease activity
Child terms with annotated genes: DNA exonuclease activity, producing 5'-phosphomonoesters (13)
